Organism: Homo sapiens
Source: Harmonizome dataset GeneRIF Biological Term Annotations
Set type: biological term
Association: gene-biological term associations from literature-supported statements describing functions of genes
Measurement: association by literature curation

Genes (23):
TCF7L2, IL10, ADIPOQ, FGF23, SELE, SHBG, ACE, CCR2, GGT1, PPARGC1A, LEP, APOB, CD163, FTO, IL6, ITLN1, APLN, ICAM1, CRP, TNFRSF1B, GCKR, INS, RETN

Gene set: homair
The HOMA-IR measurement employs the homeostatic model assessment (HOMA) to quantify insulin resistance. (Experimental Factor Ontology, EFO_0004501)
